Organism: Escherichia coli K-12
Source: Gene Ontology annotations
Aspect: molecular function
Evidence codes: IDA direct assay; IEA electronic annotation

Genes annotated directly (3):
- araB (ribulokinase): enables, IDA PMID:5336963
- srlB (sorbitol-specific PTS enzyme IIA component): enables, IDA PMID:1100608
- ybhA (pyridoxal phosphate/fructose-1,6-bisphosphate phosphatase): enables, IDA PMID:16889420

Genes annotated directly: enables, IEA (13):
lyxK xylB idnK gntK anmK pfkB fruK manX fucK hldE galK glpK udk

Further genes annotated to more specific terms (131):
- aceK (isocitrate dehydrogenase kinase/phosphatase)
- agaB (cryptic galactosamine-specific PTS enzyme IIB component)
- agaD (cryptic galactosamine-specific PTS enzyme IID component)
- agaV (N-acetyl-D-galactosamine specific PTS enzyme IIB component)
- alsK (D-allose kinase)
- arcB (sensor histidine kinase ArcB)
- aroK (shikimate kinase 1)
- aroL (shikimate kinase 2)
- ascF (cryptic beta-glucoside specific PTS enzyme IIBC component)
- atoS (sensor histidine kinase AtoS)
- baeS (sensor histidine kinase BaeS)
- barA (sensor histidine kinase BarA)
- basS (sensor histidine kinase BasS)
- bglF (cryptic beta-glucoside specific PTS enzyme II/BglG kinase/BglG phosphatase)
- btsS (high-affinity pyruvate receptor)
- chbA (N,N'-diacetylchitobiose-specific PTS enzyme IIA component)
- chbB (N,N'-diacetylchitobiose-specific PTS enzyme IIB component)
- chbC (N,N'-diacetylchitobiose-specific PTS enzyme IIC component)
- CheA(L)
- cmtA (mannitol-specific PTS enzyme IICB component CmtA)
- cmtB (mannitol-specific PTS enzyme IIA component CmtB)
- coaA (pantothenate kinase)
- coaE (dephospho-CoA kinase)
- cobU (cobinamide-P guanylyltransferase/cobinamide kinase)
- cpxA (sensor histidine kinase CpxA)
- creC (sensory histidine kinase CreC)
- cusS (sensor histidine kinase CusS)
- cysC (adenylyl-sulfate kinase)
- dcuS (sensor histidine kinase DcuS)
- dgkA (diacylglycerol kinase)
- dgoK (2-dehydro-3-deoxygalactonokinase)
- dhaK (dihydroxyacetone kinase subunit K)
- dhaL (dihydroxyacetone kinase subunit L)
- dhaM (dihydroxyacetone kinase subunit M)
- dpiB (sensor histidine kinase DpiB)
- envZ (sensor histidine kinase EnvZ)
- etk (protein-tyrosine kinase Etk)
- evgS (sensor histidine kinase EvgS)
- fepE (polysaccharide co-polymerase family protein FepE)
- fruA (fructose-specific PTS multiphosphoryl transfer protein FruA)
- fruB (fructose-specific PTS multiphosphoryl transfer protein FruB)
- frvA (putative PTS enzyme IIA component FrvA)
- frvB (putative PTS enzyme IIBC component FrvB)
- frwB (putative PTS enzyme IIB component FrwB)
- frwC (putative PTS enzyme IIC component FrwC)
- frwD (putative PTS enzyme IIB component FrwD)
- fryA (putative PTS multiphosphoryl transfer protein FryA)
- fryB (putative PTS enzyme IIB component FryB)
- fryC (putative PTS enzyme IIC component FryC)
- ftp (FAD:protein FMN transferase)
- galT (galactose-1-phosphate uridylyltransferase)
- garK (glycerate 2-kinase 1)
- gatA (galactitol-specific PTS enzyme IIA component)
- gatB (galactitol-specific PTS enzyme IIB component)
- glk (glucokinase)
- glnL (protein histidine kinase NtrB)
- glrK (histidine kinase GlrK)
- glvB (putative PTS enzyme II component GlvB)
- glvC (putative PTS enzyme II component GlvC)
- glxK (glycerate 2-kinase 2)
- gsk (inosine/guanosine kinase)
- hipA (serine/threonine-protein kinase toxin HipA)
- hipH (serine/threonine-protein kinase toxin HipH)
- hprS (sensor histidine kinase HprS)
- ispE (4-(cytidine 5'-diphospho)-2-C-methyl-D-erythritol kinase)
- kdgK (2-dehydro-3-deoxygluconokinase)
- kdpD (sensor histidine kinase KdpD)
- kptA (RNA 2'-phosphotransferase)
- lpxK (tetraacyldisaccharide 4'-kinase)
- lsrK (autoinducer-2 kinase)
- mak (fructokinase)
- malX (PTS enzyme IIBC component MalX)
- manY (mannose-specific PTS enzyme IIC component)
- manZ (mannose-specific PTS enzyme IID component)
- mngA (2-O-alpha-mannosyl-D-glycerate specific PTS enzyme II)
- mtlA (mannitol-specific PTS enzyme IICBA component)
- murP (N-acetylmuramic acid-specific PTS enzyme IICB component/anhydro-N-acetylmuramic acid transporter)
- nadK (NAD kinase)
- nadR (DNA-binding transcriptional repressor/NMN adenylyltransferase NadR)
- nagE (N-acetylglucosamine-specific PTS enzyme IIABC component)
- nanK (N-acetylmannosamine kinase)
- narQ (sensor histidine kinase NarQ)
- narX (sensor histidine kinase NarX)
- pdxK (pyridoxine/pyridoxal/pyridoxamine kinase)
- pdxY (pyridoxal kinase 2)
- pfkA (6-phosphofructokinase 1)
- phoQ (sensor histidine kinase PhoQ)
- phoR (sensor histidine kinase PhoR)
- ppsR (phosphoenolpyruvate synthetase regulatory protein)
- prkB (putative phosphoribulokinase)
- psuK (putative pseudouridine kinase)
- ptsG (glucose-specific PTS enzyme IIBC component)
- ptsN (phosphotransferase system enzyme IIA(Ntr))
- pykA (pyruvate kinase 2)
- pykF (pyruvate kinase 1)
- pyrS (sensor histidine kinase PyrS)
- qseC (sensor histidine kinase QseC)
- rbsK (ribokinase)
- rcsC (histidine kinase RcsC)
- rcsD (RcsD phosphotransferase)
- rhaB (rhamnulokinase)
- ribF (bifunctional riboflavin kinase/FMN adenylyltransferase)
- rstB (sensor histidine kinase RstB)
- sgcA (putative PTS enzyme IIA component SgcA)
- sgcB (putative PTS enzyme IIB component SgcB)
- srkA (stress response kinase A)
- srlE (sorbitol-specific PTS enzyme IIBC1 component)
- thiD (bifunctional hydroxymethylpyrimidine kinase/phosphomethylpyrimidine kinase)
- thiK (thiamine kinase)
- thiM (hydroxyethylthiazole kinase)
- thrB (homoserine kinase)
- torS (sensor histidine kinase TorS)
- treB (trehalose-specific PTS enzyme IIBC component)
- tsaE (N(6)-L-threonylcarbamoyladenine synthase, TsaE subunit)
- ubiB (ubiquinone biosynthesis protein UbiB)
- uhpB (sensor histidine kinase UhpB)
- ulaA (L-ascorbate specific PTS enzyme IIC component)
- ulaB (L-ascorbate specific PTS enzyme IIB component)
- ulaC (L-ascorbate specific PTS enzyme IIA component)
- uspG (universal stress protein G)
- wzc (protein-tyrosine kinase Wzc)
- wzzB (O-antigen co-polymerase)
- wzzE (enterobacterial common antigen polysaccharide co-polymerase)
- yadI (putative PTS enzyme IIA component YadI)
- ybhK (putative transferase YbhK)
- ydjH (L-glycero-L-galacto-octuluronate kinase)
- yeaG (protein kinase YeaG)
- yegS (lipid kinase YegS)
- yeiI (putative sugar kinase YeiI)
- yihV (6-deoxy-6-sulfofructose kinase)
- zraS (sensor histidine kinase ZraS)

GO term: phosphotransferase activity, alcohol group as acceptor
Catalysis of the transfer of a phosphorus-containing group from one compound (donor) to an alcohol group (acceptor).
Identifier: GO:0016773
Parent terms: is a transferase activity, transferring phosphorus-containing groups
Child terms with annotated genes: tRNA 2'-phosphotransferase activity (1); NAD+ kinase activity (1); adenylylsulfate kinase activity (1); dephospho-CoA kinase activity (1); ATP-dependent diacylglycerol kinase activity (2); galactokinase activity (2); glycerol kinase activity (1); glycerone kinase activity (2); hexokinase activity (3); homoserine kinase activity (1); hydroxyethylthiazole kinase activity (1); pantothenate kinase activity (1); protein kinase activity (44); pyruvate kinase activity (2); ribokinase activity (1); shikimate kinase activity (2); D-xylulokinase activity (1); phosphofructokinase activity (3); pyridoxal kinase activity (2); riboflavin kinase activity (1); 2-dehydro-3-deoxygalactonokinase activity (1); 2-dehydro-3-deoxygluconokinase activity (2); L-fuculokinase activity (1); ribulokinase activity (1); glycerate kinase activity (2); hydroxymethylpyrimidine kinase activity (2); inosine kinase activity (1); phosphoribulokinase activity (1); protein-N(PI)-phosphohistidine-carbohydrate phosphotransferase activity (37); rhamnulokinase activity (1); tagatose-6-phosphate kinase activity (1); lipid-A 4'-kinase activity (1); N-acylmannosamine kinase activity (1); D-ribulokinase activity (1); thiamine kinase activity (1); nucleoside kinase activity (2); LPPG:FO 2-phospho-L-lactate transferase activity (1); adenosylcobinamide kinase activity (1); glycerate 2-kinase activity (2); gluconokinase activity (2); phosphoenolpyruvate-glycerone phosphotransferase activity (3); pantetheine kinase activity (1); pseudouridine kinase activity (2); ribosylnicotinamide kinase activity (1); 4-(cytidine 5'-diphospho)-2-C-methyl-D-erythritol kinase activity (1); prenol kinase activity (1); 6-deoxy-6-sulfofructose kinase activity (1); autoinducer-2 kinase activity (1); protein-phosphocysteine-sugar phosphotransferase activity (29); 1-deoxy-D-xylulose kinase activity (1); flavin transferase activity (1)
